# ultradian rhythm

Organism: Gallus gallus
Source: Gene Ontology annotations
Aspect: biological process
Evidence codes: IEA electronic annotation

The specific actions or reactions of an organism that recur with a regularity more frequent than every 24 hours.

Genes annotated directly (1):
- ENOX2 (ecto-NOX disulfide-thiol exchanger 2): involved in, IEA

Identifier: GO:0007624
Parent terms: is a rhythmic process
